# positive regulation of cardiac muscle cell apoptotic process (GO:0010666)

Organism: Rattus norvegicus
Source: miEAA, GO Annotations mature

microRNAs (4):
- rno-miR-195-5p
- rno-miR-15b-5p
- rno-miR-16-5p
- rno-miR-1-3p
